Organism: Homo sapiens
Source: Harmonizome dataset GO Biological Process Annotations 2023
Set type: biological process
Association: gene-biological process associations from curated gene annotations
Measurement: association by literature curation

Genes (28):
ACVR1, APLNR, BMP4, BMPR1A, BMPR2, CITED2, HES1, HEY1, HEY2, HEYL, NKX2-5, NOG, NOTCH1, PROX1, ROBO1, ROBO2, SLIT1, SLIT2, SMAD4, SMAD7, SOX11, SOX4, TGFB2, TGFBR1, TGFBR2,
TGFBR3, ZFPM1, ZFPM2

Set: ventricular septum morphogenesis
The developmental process in which a ventricular septum is generated and organized. A ventricular septum is an anatomical structure that separates the lower chambers (ventricles) of the heart from one another. (Gene Ontology, GO_0060412)
Link: http://amigo.geneontology.org/amigo/term/GO_0060412
